Gene set: Carcinoma, squamous cell of head and neck
Species: Homo sapiens
Database: Harmonizome dataset CTD Gene-Disease Associations
Link: http://ctdbase.org/detail.go?type=disease&acc=MESH:C535575
Set type: disease
Association: gene-disease associations by manual literature curation
Measurement: association by literature curation

Genes (93):
ING1, HOXD10, YAP1, MIR222, HOXD11, TP53, PTGS2, SOD2, HOXA5, VAMP7, TNFRSF10B, CASP8, ATP7B, CCNA1, IFNL3, PTEN, KISS1, CDKN1A, TYMS, BUB3, MYC, BIRC2, CASP3, ERBB2, ATF3,
TFAP2A, BAX, BBC3, FAS, BCL2, RELA, NFKBIA, BRCA1, TYMP, ABCC1, PARP1, BCL2L1, H2AX, TOP2A, FASLG, NKAIN1, DHFR, TNF, BCL2L12, DDIT3, TFPI2, CFLAR, IL6, RRM2, CDK2,
MAPK14, F3, CDK1, MGMT, NFKB1, PRC1, CTSS, HMMR, NME1, CYP1A2, GSTP1, CASP1, NR1I2, ABCC5, CYP3A4, PPP1R1B, ABCB1, CXCL8, SRI, NFE2L2, TRIM28, DRAM1, ABCC2, TNFRSF1A, IL1B,
GSTM1, TNFRSF10A, CYCS, CCN2, DIABLO, HDAC1, NQO1, BECN1, TSC22D3, ERCC1, HBB, TNFRSF1B, DPYD, MCL1, AURKA, CEBPB, KCNA5, CYLD
